Relations of Homo sapiens TNPO3 in curated interaction databases, through Pathway Commons

TNPO3 interacts with ACLY (BioGRID) [PMID 35271311]; ACP3 (BioGRID) [PMID 28675297]; ACTR3 (BioGRID) [PMID 22863883]; AHCYL1 (BioGRID) [PMID 35831314]; AK7 (IntAct/BioGRID) [PMID 26496610]; AKAP1 (BioGRID) [PMID 34079125]; ALDOA (BioGRID) [PMID 22863883]; ARPC2 (BioGRID) [PMID 22863883]; ASXL1 (BioGRID) [PMID 32683582]; ATP2B2 (IntAct/BioGRID) [PMID 28514442, 33961781]; B3GNT8 (BioGRID) [PMID 33961781]; BCAM (IntAct/BioGRID) [PMID 28514442, 33961781]; BLMH (IntAct/BioGRID) [PMID 32296183]; BRD3 (BioGRID) [PMID 30554943]; BRF2 (IntAct/BioGRID) [PMID 17353931]; BSG (BioGRID) [PMID 33961781]; BTNL9 (BioGRID) [PMID 33961781]; C11orf87 (BioGRID) [PMID 33961781]; C19orf38 (BioGRID) [PMID 33961781]; C3orf18 (BioGRID) [PMID 33961781]; C5AR1 (BioGRID) [PMID 33961781]; C9orf78 (BioGRID) [PMID 35241646]; CA14 (BioGRID) [PMID 33961781]; CA9 (BioGRID) [PMID 23181366]; CACNG6 (BioGRID) [PMID 33961781].
TNPO3 interacts with CACTIN (BioGRID) [PMID 35271311]; CAMK2B (IntAct/BioGRID) [PMID 32296183]; CAMK2D (IntAct/BioGRID) [PMID 32296183]; CAMK2G (IntAct/BioGRID) [PMID 32296183]; CCNF (BioGRID) [PMID 36114006]; CD274 (IntAct/BioGRID) [PMID 26186194, 28514442, 32941674, 33961781]; CD40 (BioGRID) [PMID 33961781]; CD70 (IntAct/BioGRID) [PMID 28514442, 33961781]; CD80 (BioGRID) [PMID 33961781]; CENPA (BioGRID) [PMID 34079125]; CFTR (IntAct/BioGRID) [PMID 17110338, 26618866, 36012204]; CHD4 (BioGRID) [PMID 35831314]; CHMP1B (IntAct) [PMID 16730941]; CHMP2A (IntAct) [PMID 16730941]; CHMP3 (IntAct/BioGRID/HPRD) [PMID 16730941]; CHMP4A (IntAct) [PMID 16730941]; CHMP6 (IntAct) [PMID 16730941]; CIRBP (BioGRID) [PMID 33961781, 35271311]; CLK1 (BioGRID) [PMID 31064840]; CLK2 (IntAct/BioGRID) [PMID 23602568, 32707033]; CLK3 (IntAct/BioGRID) [PMID 23602568, 28514442, 32707033, 33961781, 35271311]; CLPP (IntAct/BioGRID) [PMID 32296183]; COIL (BioGRID) [PMID 34079125]; COL4A2 (BioGRID) [PMID 26344197]; COMTD1 (IntAct/BioGRID) [PMID 26186194, 28514442, 33961781].
TNPO3 interacts with CPSF6 (BioGRID) [PMID 35271311]; CSAG1 (IntAct) [PMID 32761762]; CSAG2 (IntAct) [PMID 32761762]; CSAG3 (IntAct) [PMID 32761762]; CUL3 (BioGRID) [PMID 35563538]; CYB5B (BioGRID) [PMID 33961781]; DAXX (BioGRID) [PMID 32545337]; DDRGK1 (BioGRID) [PMID 32807901]; DHX8 (BioGRID) [PMID 35271311]; DIDO1 (BioGRID) [PMID 35271311]; DUSP4 (BioGRID) [PMID 27432908, 28675297]; ECI2 (IntAct/BioGRID) [PMID 32296183]; EFNA4 (BioGRID) [PMID 33961781]; EFNB1 (BioGRID) [PMID 33961781]; EGFR (BioGRID) [PMID 23956138, 24797263]; ELAC2 (BioGRID) [PMID 22863883]; ELAVL1 (BioGRID) [PMID 19322201]; EP300 (BioGRID) [PMID 33742100]; ESR2 (BioGRID) [PMID 29509190]; F2RL1 (BioGRID) [PMID 33961781]; FAM174A (BioGRID) [PMID 33961781]; FAM234A (BioGRID) [PMID 33961781]; FAXC (BioGRID) [PMID 33961781]; FCGRT (IntAct/BioGRID) [PMID 28514442, 33961781]; FEN1 (BioGRID) [PMID 22863883].
TNPO3 interacts with FFAR1 (BioGRID) [PMID 33961781]; FGFR3 (IntAct/BioGRID) [PMID 35384245]; FLT1 (IntAct/BioGRID) [PMID 35384245]; FLT3 (IntAct/BioGRID) [PMID 35384245]; FNBP1 (BioGRID) [PMID 35831314]; FPR1 (BioGRID) [PMID 33961781]; FXYD3 (BioGRID) [PMID 33961781]; FZD10 (IntAct/BioGRID) [PMID 28514442, 33961781]; GCGR (BioGRID) [PMID 33961781]; GCH1 (IntAct/BioGRID) [PMID 32296183]; GLCE (BioGRID) [PMID 33961781]; GPR17 (BioGRID) [PMID 33961781]; GPR182 (BioGRID) [PMID 33961781]; GPR35 (BioGRID) [PMID 33961781]; GPR45 (BioGRID) [PMID 33961781]; GPRC5D (BioGRID) [PMID 33961781]; GRB7 (BioGRID) [PMID 34718347]; GYPA (BioGRID) [PMID 33961781]; HCFC1 (BioGRID) [PMID 35271311]; HCST (BioGRID) [PMID 33961781]; HDAC1 (BioGRID) [PMID 35831314]; HNF4A (BIND) [PMID 14988562]; HNRNPH1 (BioGRID) [PMID 22863883]; HRAS (IntAct/BioGRID) [PMID 34591612]; HSCB (IntAct/BioGRID) [PMID 28380382].
TNPO3 interacts with HTR2C (IntAct/BioGRID) [PMID 28514442, 33961781]; ICA1L (IntAct/BioGRID) [PMID 32296183]; ILVBL (BioGRID) [PMID 33961781]; IPO9 (BioGRID) [PMID 22863883]; JAK3 (IntAct/BioGRID) [PMID 26496610]; KIR2DL4 (BioGRID) [PMID 33961781]; KRT75 (IntAct/BioGRID) [PMID 32296183]; KRTAP10-8 (IntAct/BioGRID) [PMID 32296183]; LMBR1L (BioGRID) [PMID 31073040]; LMNA (BioGRID) [PMID 32344865]; LMNB1 (BioGRID) [PMID 34079125]; LRRK2 (IntAct) [PMID 31046837]; LUC7L (IntAct/BioGRID) [PMID 26186194, 28514442, 33961781, 35271311]; LYPD3 (IntAct/BioGRID) [PMID 26186194, 28514442, 33961781]; MAP7 (BioGRID) [PMID 33961781]; MCAM (BioGRID) [PMID 33961781]; MEOX2 (BioGRID) [PMID 32296183]; MFAP1 (BioGRID) [PMID 35271311]; MFNG (BioGRID) [PMID 33961781]; MFSD4A (BioGRID) [PMID 33961781]; MICA (IntAct/BioGRID) [PMID 26186194, 28514442, 33961781]; MLNR (BioGRID) [PMID 33961781]; MYC (IntAct) [PMID 17353931]; NAA10 (BioGRID) [PMID 33961781]; NAA11 (BioGRID) [PMID 33961781].
TNPO3 interacts with NCOA5 (BioGRID) [PMID 35271311]; NEK6 (IntAct) [PMID 17353931]; NIFK (BioGRID) [PMID 34079125]; NME1 (IntAct/BioGRID) [PMID 32296183]; NPTN (BioGRID) [PMID 33961781]; NR2C2 (BioGRID) [PMID 30463901]; NTRK1 (BioGRID) [PMID 25921289]; NUDT21 (BioGRID) [PMID 35271311]; NXF1 (BioGRID) [PMID 22658674]; OCIAD1 (BioGRID) [PMID 33961781]; OPALIN (BioGRID) [PMID 33961781]; OPRM1 (IntAct/BioGRID) [PMID 28514442]; P2RX4 (IntAct/BioGRID) [PMID 26186194, 28514442, 33961781]; P2RX5 (IntAct/BioGRID) [PMID 28514442, 33961781]; P2RY10 (BioGRID) [PMID 33961781]; P2RY12 (IntAct/BioGRID) [PMID 26186194, 28514442, 33961781]; P2RY2 (BioGRID) [PMID 33961781]; P2RY6 (IntAct/BioGRID) [PMID 30833792]; P2RY8 (BioGRID) [PMID 33961781]; PACC1 (IntAct/BioGRID) [PMID 28514442, 33961781]; PARP1 (BioGRID) [PMID 35013556]; PCF11 (BioGRID) [PMID 35271311]; PFDN6 (BioGRID) [PMID 22863883]; PHLDA3 (IntAct/BioGRID) [PMID 17353931]; PLEKHA4 (BioGRID) [PMID 31091453].
TNPO3 interacts with PPP1R12A (BioGRID) [PMID 35831314]; PPP1R1C (IntAct/BioGRID) [PMID 32296183]; PPP2CA (BioGRID) [PMID 22863883]; PPP2R1A (BioGRID) [PMID 22863883]; PPP3CA (BioGRID) [PMID 22863883]; PPP6R3 (BioGRID) [PMID 35831314]; PTEN (BioGRID) [PMID 37839992]; PTGER3 (IntAct/BioGRID) [PMID 26186194, 28514442, 33961781]; PTP4A3 (IntAct) [PMID 17353931]; PTPRA (BioGRID) [PMID 27432908]; PTPRE (BioGRID) [PMID 27432908]; PTPRN (BioGRID) [PMID 27432908]; RAB5IF (IntAct/BioGRID) [PMID 17353931]; RAD18 (IntAct/BioGRID) [PMID 26496610]; RANBP2 (BioGRID) [PMID 35831314]; RBM14 (BioGRID) [PMID 35271311]; RBM26 (BioGRID) [PMID 35271311]; RBM27 (BioGRID) [PMID 35271311]; RBM39 (BioGRID) [PMID 28302793, 35271311]; RECQL4 (BioGRID) [PMID 29229926]; RIGI (BioGRID) [PMID 32513696]; RNF4 (BioGRID) [PMID 29180619]; RP2 (IntAct/BioGRID) [PMID 26186194, 28514442, 33961781]; RPS3A (BioGRID) [PMID 35831314]; RSRP1 (IntAct/BioGRID) [PMID 26186194, 28514442, 33961781].
TNPO3 interacts with RUSF1 (BioGRID) [PMID 33961781]; S1PR1 (BioGRID) [PMID 33961781]; S1PR4 (BioGRID) [PMID 33961781]; SCAF11 (BioGRID) [PMID 35271311]; SCAF4 (BioGRID) [PMID 35271311]; SCARA3 (IntAct/BioGRID) [PMID 26186194, 28514442, 33961781]; SCN2B (IntAct/BioGRID) [PMID 26186194, 28514442, 33961781]; SEMA4C (BioGRID) [PMID 33961781]; SIGLECL1 (IntAct/BioGRID) [PMID 28514442, 33961781]; SLC15A3 (IntAct/BioGRID) [PMID 30833792]; SMARCC1 (BioGRID) [PMID 35831314]; SMURF2 (IntAct/BioGRID/HPRD) [PMID 15231748]; SNCA (BioGRID) [PMID 36634849]; SNRNP27 (BioGRID) [PMID 33961781]; SOX2 (IntAct/BioGRID) [PMID 23667531]; SQSTM1 (BioGRID) [PMID 33545068]; SRSF1 (BioGRID/HPRD) [PMID 10713112, 31064840]; SRSF9 (BioGRID) [PMID 35271311]; SSX2 (IntAct/BioGRID) [PMID 32296183]; SSX2B (IntAct/BioGRID) [PMID 32296183]; ST6GAL1 (IntAct/BioGRID) [PMID 28514442, 33961781]; STEEP1 (BioGRID) [PMID 35271311]; STIP1 (BioGRID) [PMID 33239621]; STOM (IntAct/BioGRID) [PMID 27173435]; STX5 (IntAct/BioGRID) [PMID 26186194, 28514442, 33961781].
TNPO3 interacts with SYT6 (BioGRID) [PMID 33961781]; TACSTD2 (BioGRID) [PMID 33961781]; TGFA (BioGRID) [PMID 33961781]; TIPARP (BioGRID) [PMID 35439318]; TMEM130 (BioGRID) [PMID 33961781]; TMEM171 (IntAct/BioGRID) [PMID 26186194, 28514442, 33961781]; TNFRSF1A (IntAct/BioGRID) [PMID 28514442, 33961781]; TNFRSF1B (BioGRID) [PMID 33961781]; TNPO1 (BioGRID) [PMID 22939629, 35831314]; TOP3B (BioGRID) [PMID 35748872]; TPST2 (BioGRID) [PMID 33961781]; TRA2B (BioGRID/HPRD) [PMID 10713112, 35271311]; TRIM25 (BioGRID) [PMID 29117863]; TRIM67 (BioGRID) [PMID 36215168]; TSR1 (BioGRID) [PMID 35831314]; TTLL12 (BioGRID) [PMID 22863883]; TYROBP (BioGRID) [PMID 33961781]; UBE2S (IntAct) [PMID 19549727]; UBE3A (BioGRID) [PMID 22939629]; UNC93B1 (IntAct/BioGRID) [PMID 30833792]; UNK (BioGRID) [PMID 25737280]; USP19 (IntAct/BioGRID) [PMID 19615732]; USP7 (BioGRID) [PMID 36243803]; VASN (IntAct/BioGRID) [PMID 28514442, 33961781]; VCP (BioGRID) [PMID 23383273].
TNPO3 interacts with VIPR1 (BioGRID) [PMID 33961781]; VIPR2 (IntAct/BioGRID) [PMID 28514442, 33961781]; VIRMA (BioGRID) [PMID 29507755]; VSIG1 (IntAct/BioGRID) [PMID 28514442, 33961781]; VSIG2 (IntAct/BioGRID) [PMID 26186194, 28514442, 33961781]; VSTM1 (BioGRID) [PMID 33961781]; XXYLT1 (BioGRID) [PMID 33961781]; YWHAG (IntAct/BioGRID) [PMID 36931259]; ZNF598 (BioGRID) [PMID 28685749]; ZNF638 (BioGRID) [PMID 35271311]; ZRANB1 (BioGRID) [PMID 35944360].